Gene set: Human adenovirus 19 DNA binding (gene: E2A)
Species: Homo sapiens
Database: Enrichr library Virus-Host PPI P-HIPSTer 2020
Set type: human proteins that interact, or are predicted to interact, with a virus or viral protein
Resource: http://phipster.org/

Genes (31):
- AFMID (arylformamidase)
- APP (amyloid beta precursor protein)
- BAG3 (BAG cochaperone 3)
- CDK2 (cyclin dependent kinase 2)
- CHERP (calcium homeostasis endoplasmic reticulum protein)
- CSNK2A1 (casein kinase 2 alpha 1)
- CTNNB1 (catenin beta 1)
- EP300 (EP300 lysine acetyltransferase)
- ESR1 (estrogen receptor 1)
- FN1 (fibronectin 1)
- GRB2 (growth factor receptor bound protein 2)
- H2AC4 (H2A clustered histone 4)
- H2AC7 (H2A clustered histone 7)
- H2BC21 (H2B clustered histone 21)
- H4C1 (H4 clustered histone 1)
- HLA-C (major histocompatibility complex, class I, C)
- NPM1 (nucleophosmin 1)
- PRPF40A (pre-mRNA processing factor 40A)
- SFN (stratifin)
- SRC (SRC proto-oncogene, non-receptor tyrosine kinase)
- STAT1 (signal transducer and activator of transcription 1)
- TCERG1 (transcription elongation regulator 1)
- TRIB3 (tribbles pseudokinase 3)
- UBC (ubiquitin C)
- UBD (ubiquitin like modifier D)
- YWHAB (tyrosine 3-monooxygenase/tryptophan 5-monooxygenase activation protein beta)
- YWHAE (tyrosine 3-monooxygenase/tryptophan 5-monooxygenase activation protein epsilon)
- YWHAG (tyrosine 3-monooxygenase/tryptophan 5-monooxygenase activation protein gamma)
- YWHAH (tyrosine 3-monooxygenase/tryptophan 5-monooxygenase activation protein eta)
- YWHAQ (tyrosine 3-monooxygenase/tryptophan 5-monooxygenase activation protein theta)
- YWHAZ (tyrosine 3-monooxygenase/tryptophan 5-monooxygenase activation protein zeta)
